Relations of Homo sapiens HTR3C in curated interaction databases, through Pathway Commons

HTR3C interacts with ABHD16A (IntAct/BioGRID) [PMID 26186194, 28514442, 33961781]; ABHD3 (BioGRID) [PMID 26186194]; ALG10 (BioGRID) [PMID 26186194]; ALG9 (IntAct/BioGRID) [PMID 26186194, 28514442, 33961781]; ARHGAP8 (IntAct/BioGRID) [PMID 26186194, 28514442]; ARL6IP5 (BioGRID) [PMID 26186194]; ATP11C (BioGRID) [PMID 26186194]; B4GALT1 (BioGRID) [PMID 26186194, 33961781]; BPNT2 (IntAct/BioGRID) [PMID 26186194, 28514442, 33961781]; BRI3BP (BioGRID) [PMID 26186194]; C1GALT1C1 (BioGRID) [PMID 26186194]; CHST12 (IntAct/BioGRID) [PMID 26186194, 28514442, 33961781]; DAG1 (IntAct/BioGRID) [PMID 26186194, 28514442, 33961781]; DGCR2 (BioGRID) [PMID 26186194]; DIPK1A (IntAct/BioGRID) [PMID 26186194, 28514442, 33961781]; DIPK1B (BioGRID) [PMID 26186194]; DIPK2A (BioGRID) [PMID 26186194]; EDA (IntAct/BioGRID) [PMID 26186194, 28514442]; EMC8 (BioGRID) [PMID 26186194]; ENTPD6 (BioGRID) [PMID 26186194]; ENTREP3 (BioGRID) [PMID 26186194]; ERMP1 (IntAct/BioGRID) [PMID 26186194, 28514442, 33961781]; FAM131B (BioGRID) [PMID 26186194]; FAM241B (IntAct/BioGRID) [PMID 26186194, 28514442]; FUT8 (BioGRID) [PMID 26186194].
HTR3C interacts with FZD2 (BioGRID) [PMID 26186194, 33961781]; GET1 (BioGRID) [PMID 26186194, 33961781]; GJA1 (IntAct/BioGRID) [PMID 26186194, 28514442, 33961781]; GLT8D1 (IntAct/BioGRID) [PMID 28514442]; GP1BB (IntAct/BioGRID) [PMID 26186194, 28514442, 33961781]; GPAA1 (BioGRID) [PMID 26186194]; GRAMD1A (IntAct/BioGRID) [PMID 26186194, 28514442]; HTR3A (IntAct) [PMID 17392525]; ITPRIP (IntAct/BioGRID) [PMID 26186194, 28514442]; KIAA2013 (BioGRID) [PMID 26186194]; LEMD3 (IntAct/BioGRID) [PMID 26186194, 28514442]; LMF1 (BioGRID) [PMID 26186194]; LMF2 (BioGRID) [PMID 26186194, 33961781]; LNPK (BioGRID) [PMID 26186194]; LRFN3 (IntAct/BioGRID) [PMID 26186194, 28514442, 33961781]; LRRC8A (IntAct/BioGRID) [PMID 26186194, 28514442, 33961781]; LSR (BioGRID) [PMID 26186194]; MANEAL (BioGRID) [PMID 26186194, 33961781]; MBOAT7 (BioGRID) [PMID 26186194]; METTL25 (IntAct/BioGRID) [PMID 26186194, 28514442, 33961781]; MGAT1 (BioGRID) [PMID 26186194]; NETO2 (IntAct/BioGRID) [PMID 26186194, 28514442, 33961781]; NHLRC3 (BioGRID) [PMID 26186194]; NOMO1 (BioGRID) [PMID 33961781]; NSDHL (BioGRID) [PMID 26186194].
HTR3C interacts with PACC1 (BioGRID) [PMID 26186194]; PGAP1 (BioGRID) [PMID 26186194]; PIGM (IntAct/BioGRID) [PMID 26186194, 28514442, 33961781]; PIGO (IntAct/BioGRID) [PMID 26186194, 28514442, 33961781]; PLIN5 (BioGRID) [PMID 33961781]; POMT1 (IntAct/BioGRID) [PMID 26186194, 28514442, 33961781]; POMT2 (BioGRID) [PMID 26186194, 33961781]; PRR5-ARHGAP8 (BioGRID) [PMID 33961781]; RDH11 (BioGRID) [PMID 26186194]; RHBDD1 (BioGRID) [PMID 26186194, 33961781]; RNF130 (BioGRID) [PMID 26186194]; SEC11C (IntAct/BioGRID) [PMID 26186194, 28514442, 33961781]; SEMA4C (BioGRID) [PMID 26186194]; SGCB (BioGRID) [PMID 33961781]; SIDT2 (BioGRID) [PMID 33961781]; SLC35B2 (IntAct/BioGRID) [PMID 26186194, 28514442, 33961781]; SLC38A10 (IntAct/BioGRID) [PMID 26186194, 28514442, 33961781]; SLC38A9 (IntAct/BioGRID) [PMID 26186194, 28514442, 33961781]; SLC47A1 (IntAct/BioGRID) [PMID 26186194, 28514442, 33961781]; SPG7 (BioGRID) [PMID 26186194]; SPPL2B (IntAct/BioGRID) [PMID 26186194, 28514442, 33961781]; SUN1 (BioGRID) [PMID 26186194]; TMED4 (IntAct/BioGRID) [PMID 26186194, 28514442]; TMEM104 (IntAct/BioGRID) [PMID 26186194, 28514442, 33961781]; TMEM179B (BioGRID) [PMID 26186194, 33961781].
HTR3C interacts with TMEM186 (IntAct/BioGRID) [PMID 26186194, 28514442, 33961781]; TMEM223 (IntAct/BioGRID) [PMID 26186194, 28514442]; TMEM231 (IntAct/BioGRID) [PMID 26186194, 28514442, 33961781]; TMEM30A (BioGRID) [PMID 26186194]; TMEM39A (IntAct/BioGRID) [PMID 26186194, 28514442, 33961781]; TMEM59L (BioGRID) [PMID 33961781]; TMEM87A (BioGRID) [PMID 26186194]; TMPPE (IntAct/BioGRID) [PMID 26186194, 28514442, 33961781]; TMTC3 (IntAct/BioGRID) [PMID 26186194, 28514442, 33961781]; TMX2 (BioGRID) [PMID 26186194]; TPST2 (IntAct/BioGRID) [PMID 26186194, 28514442, 33961781]; TUSC3 (IntAct/BioGRID) [PMID 26186194, 28514442, 33961781]; UGT3A2 (IntAct/BioGRID) [PMID 26186194, 28514442, 33961781]; WLS (IntAct/BioGRID) [PMID 26186194, 28514442, 33961781].
HTR3C is in a complex with HTR3A (IntAct) [PMID 14681455, 17392525, 24528238].